Organism: Homo sapiens
Source: Enrichr library Jensen COMPARTMENTS
Set type: proteins located in a subcellular compartment
Resource: http://compartments.jensenlab.org/

Genes (21):
CD4, CDH1, NCBP3, SELL, SCARB1, IL9, ITGB2, ICAM1, DNASE1, CD7, ITGAE, TGFB1, CD8A, CCR7, SELE, MADCAM1, IL2RA, VCAM1, CMA1, ITGB7, CD68

Gene list: Integrin alphaE-beta7 complex
